# Endosomal sorting complexes required for transport (ESCRT)

Organism: Drosophila melanogaster
Source: FlyBase gene groups

Escrt-i complex (ESCRT-I) (5):
- Vps28 (Vacuolar protein sorting 28)
- Mvb12 (Multivesicular body subunit 12)
- Vsp37A (Vacuolar protein sorting 37A)
- Vps37B (Vacuolar protein sorting 37B)
- TSG101 (Tumor susceptibility gene 101)

Escrt-iii complex (ESCRT-III) (8):
CHMP2B, Chmp1, CG5498, Vps20, shrb, Vps60, Vps24, Vps2

Vps4-vta1 complex (VSP4C) (2):
- Vps4 (Vacuolar protein sorting 4)
- Vta1 (Vesicle trafficking 1)

Escrt-0 complex (ESCRT-0) (2):
Hrs, Stam

Escrt-ii complex (ESCRT-II) (3):
lsn, Vps25, Vps36

Identifier: FBgg0000215
Parent terms: subgroup of Intracellular transport coat, scaffold and adaptor proteins (ITCSAP)
Child terms with annotated genes: Escrt-i complex (ESCRT-I) (5); Escrt-iii complex (ESCRT-III) (8); Vps4-vta1 complex (VSP4C) (2); Escrt-0 complex (ESCRT-0) (2); Escrt-ii complex (ESCRT-II) (3)
